GO term: skeletal muscle contraction
Species: Rattus norvegicus
Database: Gene Ontology annotations
Description: A process in which force is generated within skeletal muscle tissue, resulting in a change in muscle geometry. Force generation involves a chemo-mechanical energy conversion step that is carried out by the actin/myosin complex activity, which generates force through ATP hydrolysis. In the skeletal muscle, the muscle contraction takes advantage of an ordered sarcomeric structure and in most cases it is under voluntary control.
Identifier: GO:0003009
Parent terms: is a striated muscle contraction; part of musculoskeletal movement
Child terms with annotated genes: voluntary skeletal muscle contraction (3); involuntary skeletal muscle contraction (6); regulation of excitatory postsynaptic membrane potential involved in skeletal muscle contraction (1)
Aspect: biological process
Evidence codes: IBA biological aspect of ancestor; IDA direct assay; IEA electronic annotation; IEP expression pattern; ISO sequence orthology

Genes annotated directly (22):
- Tnnc2 (troponin C2, fast skeletal type): involved in, IBA; IEA; ISO
- Ikbkb (inhibitor of nuclear factor kappa B kinase subunit beta): involved in, IEP PMID:15888549
- Chrna1 (cholinergic receptor nicotinic alpha 1 subunit): involved in, IDA PMID:22461452; IBA; IEA; ISO
- Eef2 (eukaryotic translation elongation factor 2): involved in, IEP PMID:19188248
- Chrng (cholinergic receptor nicotinic gamma subunit): involved in, IDA PMID:22461452; IBA; IEA
- Hsp90aa1 (heat shock protein 90 alpha family class A member 1): involved in, IEP PMID:20851858
- Tnnt3 (troponin T3, fast skeletal type): involved in, IBA; ISO
- Tnf (tumor necrosis factor): involved in, IEP PMID:20007518
- Chuk (component of inhibitor of nuclear factor kappa B kinase complex): involved in, IEP PMID:15888549
- Chrnd (cholinergic receptor nicotinic delta subunit): involved in, IDA PMID:22461452; IBA; IEA
- Tnni2 (troponin I2, fast skeletal type): involved in, IBA; ISO
- Tlr4 (toll-like receptor 4): involved in, IEP PMID:20007518
- Chrnb1 (cholinergic receptor nicotinic beta 1 subunit): involved in, IDA PMID:22461452; IBA; IEA
- Homer1 (homer scaffold protein 1): acts upstream of or within, ISO
- Ca3 (carbonic anhydrase 3): involved in, IEP PMID:1508229
- Jsrp1 (junctional sarcoplasmic reticulum protein 1): involved in, IBA; IEA
- Ryr1 (ryanodine receptor 1): involved in, IEP PMID:21993782
- Myh14 (myosin heavy chain 14): involved in, IEA; ISO
- Tnnt1 (troponin T1, slow skeletal type): involved in, IEA; ISO
- Chrne (cholinergic receptor nicotinic epsilon subunit): involved in, IDA PMID:22461452; IBA; IEA
- Stac3 (SH3 and cysteine rich domain 3): involved in, IBA; IEA; ISO
- Rps6kb1 (ribosomal protein S6 kinase B1): involved in, IEP PMID:15033970

Genes annotated directly: involved in, IBA (5):
- Mb (myoglobin)
- Tnni3 (troponin I3, cardiac type)
- Stac (SH3 and cysteine rich domain)
- Stac2 (SH3 and cysteine rich domain 2)
- Tnni1 (troponin I1, slow skeletal type)

Genes annotated directly: involved in, ISO (5):
- Ccdc78 (coiled-coil domain containing 78)
- Myh3 (myosin heavy chain 3)
- Myh7 (myosin heavy chain 7)
- Myh8 (myosin heavy chain 8)
- Tcap (titin-cap)

Further genes annotated to more specific terms (8):
Selenon, Gaa, Adrb2, Atp8a2, Synm, Ddit3, Tnnc1, Dmpk
